Luffa aegyptiaca: curated Gene Ontology annotations
Source: UniProt-GOA
Evidence codes: IDA direct assay

rRNA N-glycosylase activity (molecular function, GO:0030598)
- P56568 (Ribosome-inactivating protein luffin P1): enables, IDA PMID:12948831

defense response (biological process, GO:0006952)
- P56568: involved in, IDA PMID:12948831

negative regulation of translation (biological process, GO:0017148)
- P56568: involved in, IDA PMID:12948831
